Relations of Homo sapiens SCAMP3 in curated interaction databases, through Pathway Commons

SCAMP3 interacts with ADGRE5 (BioGRID) [PMID 33961781]; APP (IntAct/BioGRID) [PMID 21832049, 30664241]; ARF6 (BioGRID) [PMID 34079125]; ATG16L1 (BioGRID) [PMID 37689310]; ATG9A (BioGRID) [PMID 34369648]; ATP4A (BioGRID) [PMID 17255364]; ATP5MG (BioGRID) [PMID 26344197]; ATP6V1E1 (BioGRID) [PMID 22939629]; B2M (IntAct) [PMID 28169297]; B3GAT1 (BioGRID) [PMID 34079125]; BAG3 (IntAct/BioGRID) [PMID 26496610]; BAP1 (BioGRID) [PMID 35446349]; BCAP31 (BioGRID) [PMID 26344197]; BET1 (IntAct/BioGRID) [PMID 29568061]; BIRC3 (BioGRID) [PMID 30948266]; BSG (BioGRID) [PMID 34709727]; C5AR1 (BioGRID) [PMID 33961781]; CAPZB (BioGRID) [PMID 35271311]; CCDC8 (BioGRID) [PMID 24711643]; CD27 (BioGRID) [PMID 33961781]; CD81 (IntAct) [PMID 32900848]; CDC42 (BioGRID) [PMID 31871319]; CDC73 (IntAct/BioGRID) [PMID 26496610]; CDK7 (BioGRID) [PMID 36042349]; CFTR (IntAct) [PMID 36012204].
SCAMP3 interacts with CLEC2D (BioGRID) [PMID 33961781]; CLN3 (BioGRID) [PMID 23464991]; CLN6 (IntAct) [PMID 30177828]; CLPP (BioGRID) [PMID 32628020]; COQ8A (IntAct/BioGRID) [PMID 32707033]; CTBP1 (IntAct) [PMID 31041561]; DDOST (BioGRID) [PMID 26344197]; DIPK2A (IntAct) [PMID 29666759]; DIRAS3 (BioGRID) [PMID 34079125]; DLK1 (BioGRID) [PMID 33961781]; DNAJC5 (BioGRID) [PMID 29997244]; DUSP22 (BioGRID) [PMID 27432908]; DUSP7 (BioGRID) [PMID 28675297]; EBAG9 (BioGRID) [PMID 34079125]; EGFR (BioGRID/HPRD) [PMID 9658162, 24797263]; EGLN3 (BioGRID) [PMID 26972000]; ELOVL5 (BioGRID) [PMID 34079125]; EPHA2 (IntAct/BioGRID) [PMID 26496610]; FAM234B (BioGRID) [PMID 33961781]; FBXO6 (BioGRID) [PMID 22268729]; FFAR1 (BioGRID) [PMID 33961781]; FHIP1A (IntAct) [PMID 34882091]; FHIP2B (IntAct) [PMID 34882091]; FPR2 (BioGRID) [PMID 33961781]; G3BP1 (IntAct) [PMID 34901782].
SCAMP3 interacts with GBA1 (IntAct/BioGRID) [PMID 26496610]; GJA1 (BioGRID) [PMID 34079125]; GJD3 (BioGRID) [PMID 34079125]; GPBAR1 (BioGRID) [PMID 33961781]; GPR182 (BioGRID) [PMID 33961781]; GPR35 (BioGRID) [PMID 33961781]; GPR55 (BioGRID) [PMID 33961781]; HAUS2 (IntAct/BioGRID) [PMID 26496610]; HGS (BioGRID/HPRD) [PMID 19158374]; HRAS (IntAct/BioGRID) [PMID 30194290]; HSCB (IntAct/BioGRID) [PMID 28380382]; IFITM3 (IntAct/BioGRID) [PMID 30833792]; IFT70B (IntAct/BioGRID) [PMID 27173435]; IGSF8 (BioGRID) [PMID 33961781]; IPO5 (BioGRID) [PMID 26344197]; ITCH (BioGRID) [PMID 26508657]; KCNK1 (BioGRID) [PMID 33961781]; KRAS (IntAct/BioGRID) [PMID 30194290]; LAMP1 (BioGRID) [PMID 35271311]; LAMP2 (BioGRID) [PMID 34079125]; LAMP3 (BioGRID) [PMID 34079125]; LAMTOR1 (BioGRID) [PMID 34079125]; LAMTOR2 (BioGRID) [PMID 35271311]; LMBR1L (BioGRID) [PMID 31073040]; LPAR1 (BioGRID) [PMID 33961781].
SCAMP3 interacts with LRRC25 (BioGRID) [PMID 33961781]; LRRK2 (IntAct) [PMID 31046837]; LYPD3 (BioGRID) [PMID 33961781]; MAP1LC3B (BioGRID) [PMID 33545068]; MAPT (IntAct) [PMID 35063084]; MARCKS (BioGRID) [PMID 34079125]; MAX (BIND) [PMID 12808131]; MBOAT1 (IntAct/BioGRID) [PMID 26496610]; MICA (BioGRID) [PMID 33961781]; MPLKIP (BioGRID) [PMID 22939629]; MYC (BIND) [PMID 12808131]; NCSTN (IntAct/BioGRID) [PMID 26496610]; NEDD4 (IntAct/BioGRID/HPRD) [PMID 19158374, 35044719]; NEDD4L (HPRD) [PMID 19158374]; NMRAL1 (BioGRID) [PMID 31796584]; NPC1 (BioGRID) [PMID 33144569]; NRAS (IntAct/BioGRID) [PMID 30194290]; NRP1 (BioGRID) [PMID 34709727]; NT5E (BioGRID) [PMID 33961781]; NTRK1 (BioGRID) [PMID 25921289]; OPRD1 (BioGRID) [PMID 28388416]; OPTN (BioGRID) [PMID 33545068]; ORC1 (IntAct/BioGRID) [PMID 26496610]; OTULIN (BioGRID) [PMID 36398858]; P2RY2 (BioGRID) [PMID 33961781].
SCAMP3 interacts with P2RY6 (IntAct/BioGRID) [PMID 30833792]; PCNA (IntAct) [PMID 26030842]; PDHA1 (IntAct/BioGRID) [PMID 29128334]; PGAP3 (BioGRID) [PMID 33961781]; PLD3 (BioGRID) [PMID 35007762]; PLEKHA4 (BioGRID) [PMID 31091453]; PMAIP1 (BioGRID) [PMID 32913203]; PRKN (BioGRID) [PMID 35256949]; RAB11A (BioGRID) [PMID 34079125, 35271311]; RAB11B (BioGRID) [PMID 35271311]; RAB1A (BioGRID) [PMID 35271311]; RAB2A (BioGRID) [PMID 34079125]; RAB35 (BioGRID) [PMID 34079125]; RAB3B (BioGRID) [PMID 34079125]; RAB4A (BioGRID) [PMID 34079125]; RAB5A (BioGRID) [PMID 34079125]; RAB5C (BioGRID) [PMID 34079125]; RAB7A (BioGRID) [PMID 34432599, 35271311]; RAB9A (BioGRID) [PMID 34079125]; RAC2 (BioGRID) [PMID 31871319]; RAC3 (BioGRID) [PMID 31871319]; RB1CC1 (BioGRID) [PMID 34226595]; RBM47 (BioGRID) [PMID 29395067]; RHOA (BioGRID) [PMID 31871319]; RHOB (BioGRID) [PMID 34079125].
SCAMP3 interacts with RHOD (BioGRID) [PMID 31871319]; RHOJ (BioGRID) [PMID 31871319]; RIGI (BioGRID) [PMID 32513696]; RND2 (BioGRID) [PMID 31871319]; RNF113A (BioGRID) [PMID 35819319]; RNF126 (BioGRID) [PMID 23418353]; RNF4 (BioGRID) [PMID 29180619]; RPA1 (BioGRID) [PMID 24332808]; RPA2 (BioGRID) [PMID 24332808]; RPA3 (BioGRID) [PMID 24332808]; RPN2 (BioGRID) [PMID 36168628]; RTN3 (BioGRID) [PMID 33961781]; SCAMP1 (BioGRID/HPRD) [PMID 9224770, 35271311]; SCAMP2 (BioGRID/HPRD) [PMID 9224770, 33961781, 35271311]; SGCA (BioGRID) [PMID 33961781]; SLC15A4 (IntAct) [PMID 32433612]; SLC39A4 (BioGRID) [PMID 33961781]; SLC6A5 (BioGRID) [PMID 33961781]; SLIRP (BioGRID) [PMID 22939629]; SOCS2 (BioGRID) [PMID 28883622]; SOCS6 (BioGRID) [PMID 28883622]; SPRTN (BioGRID) [PMID 33567341]; SQSTM1 (BioGRID) [PMID 33545068]; SRPRB (BioGRID) [PMID 22939629]; STK17B (IntAct/BioGRID) [PMID 26496610].
SCAMP3 interacts with STX4 (BioGRID) [PMID 34079125]; STX7 (BioGRID) [PMID 34079125]; SUGP1 (BioGRID) [PMID 22939629]; SYNGR1 (BioGRID) [PMID 33961781]; TAF1 (BIND) [PMID 12808131]; TAX1BP1 (BioGRID) [PMID 33545068]; TBK1 (BioGRID) [PMID 37506885]; TECR (BioGRID) [PMID 26344197]; TEPSIN (IntAct/BioGRID) [PMID 26496610]; TGOLN2 (IntAct/BioGRID) [PMID 29568061]; TIAL1 (BioGRID) [PMID 22939629]; TIPARP (BioGRID) [PMID 35439318]; TM9SF4 (IntAct/BioGRID) [PMID 26496610]; TMEM17 (IntAct/BioGRID) [PMID 26638075]; TMEM63A (BioGRID) [PMID 33961781]; TMEM63B (IntAct/BioGRID) [PMID 26496610]; TMPRSS11B (BioGRID) [PMID 33961781]; TNFRSF10C (BioGRID) [PMID 33961781]; TOLLIP (BioGRID) [PMID 33545068]; TP53 (BioGRID) [PMID 32807901]; TPX2 (BioGRID) [PMID 22939629]; TRDN (BioGRID) [PMID 33961781]; TRIM25 (BioGRID) [PMID 29117863]; TRIM67 (BioGRID) [PMID 36215168]; TSG101 (BioGRID/HPRD) [PMID 19158374].
SCAMP3 interacts with TSPAN15 (BioGRID) [PMID 33961781]; TSPAN3 (BioGRID) [PMID 33961781]; TSPAN8 (BioGRID) [PMID 33961781]; UNC93B1 (BioGRID) [PMID 21903422]; VAMP5 (BioGRID) [PMID 33961781]; VCP (BioGRID) [PMID 35562734]; VIPR1 (BioGRID) [PMID 33961781]; VIRMA (BioGRID) [PMID 29507755]; WDR5 (BioGRID) [PMID 33022573]; WWOX (BioGRID) [PMID 30619736]; WWP1 (BioGRID) [PMID 31340145]; WWP2 (BioGRID/HPRD) [PMID 19158374]; XRCC3 (IntAct/BioGRID) [PMID 26496610]; YAP1 (IntAct/BioGRID/HPRD) [PMID 19158374, 35044719]; ZDHHC5 (IntAct) [PMID 31402609]; ZFPL1 (BioGRID) [PMID 34079125]; ZNF598 (BioGRID) [PMID 28685749]; ZRANB1 (BioGRID) [PMID 35944360].
SCAMP3 is in a complex with SCAMP1 (CORUM) [PMID 9224770]; SCAMP2 (CORUM) [PMID 9224770].